Set: nile
Species: Homo sapiens
Database: Harmonizome dataset GeneRIF Biological Term Annotations
Set type: biological term
Association: gene-biological term associations from literature-supported statements describing functions of genes
Measurement: association by literature curation

Genes (36):
ANPEP, CCR5, CD209, COPS5, CYP17A1, CYP3A4, DDX56, EXOC1, G6PD, HAVCR2, HLA-A, HNRNPD, IFIT2, IFITM1, IFITM2, IFITM3, IFNA1, IFNAR1, IKBKE, IRF3, MX1, OAS1, PIK3CA, PRKG1, RAB5A,
RFC1, RIGI, RNASEL, RSAD2, SCN1A, STAT1, STAT2, TLR3, TNF, TRD, TRG
